Organism: Gallus gallus
Source: Gene Ontology annotations
Aspect: biological process
Evidence codes: IBA biological aspect of ancestor; IEA electronic annotation; ISS sequence or structural similarity

Genes annotated directly (3):
- ARL1 (ADP ribosylation factor like GTPase 1): involved in, ISS
- VPS53 (VPS53 subunit of GARP complex): involved in, IEA; IBA; ISS
- WASHC1 (WASH complex subunit 1): involved in, IBA; ISS

Genes annotated directly: involved in, IBA (14):
- DOP1B (DOP1 leucine zipper like protein B)
- DOPEY2 (dopey family member 2)
- EVI5 (ecotropic viral integration site 5)
- HEATR5A (HEAT repeat containing 5A)
- HEATR5B (HEAT repeat containing 5B)
- LEPROT (leptin receptor overlapping transcript)
- LEPROTL1 (leptin receptor overlapping transcript like 1)
- PREPL (prolyl endopeptidase-like)
- RAB6A (RAB6A, member RAS oncogene family)
- RCSD1 (RCSD domain containing 1)
- TMEM50B (transmembrane protein 50B)
- TMEM87B (transmembrane protein 87B)
- VTI1B (vesicle transport through interaction with t-SNAREs 1B)
- WASHC2C (WASH complex subunit 2C)

Genes annotated directly: involved in, IEA (18):
- CLN5 (ceroid-lipofuscinosis, neuronal 5)
- CLTC (clathrin heavy chain)
- CLTCL1 (clathrin, heavy chain-like 1)
- GBF1 (golgi brefeldin A resistant guanine nucleotide exchange factor 1)
- GCC2 (GRIP and coiled-coil domain containing 2)
- GGA1 (golgi associated, gamma adaptin ear containing, ARF binding protein 1)
- PIKFYVE (phosphoinositide kinase, FYVE-type zinc finger containing)
- RAB7A (RAB7A, member RAS oncogene family)
- RAB7L1 (RAB7, member RAS oncogene family-like 1)
- RHOBTB3 (Rho related BTB domain containing 3)
- RNF126 (ring finger protein 126)
- SNX8 (sorting nexin 8)
- SORL1 (sortilin related receptor 1)
- STX16 (syntaxin 16)
- TBC1D10A (TBC1 domain family member 10A)
- TMF1 (TATA element modulatory factor 1)
- VAMP3 (vesicle-associated membrane protein 3)
- YKT6 (YKT6 v-SNARE homolog (S. cerevisiae))

Genes annotated directly: involved in, IBA; IEA (14):
- ANKFY1 (ankyrin repeat and FYVE domain containing 1)
- DENND2A (DENN domain containing 2A)
- DENND5A (DENN domain containing 5A)
- PHETA1 (PH domain containing endocytic trafficking adaptor 1)
- PHETA2 (PH domain containing endocytic trafficking adaptor 2)
- RIC1 (RIC1 homolog, RAB6A GEF complex partner 1)
- SNX1 (sorting nexin 1)
- SNX5 (sorting nexin 5)
- STX10 (syntaxin 10)
- TBC1D5 (TBC1 domain family member 5)
- UBE2O (ubiquitin conjugating enzyme E2 O)
- VPS26A (VPS26, retromer complex component A)
- VPS51 (VPS51 subunit of GARP complex)
- VTI1A (vesicle transport through interaction with t-SNAREs 1A)

Genes annotated directly: involved in, IEA; IBA (5):
- TBC1D23 (TBC1 domain family member 23)
- VPS29 (VPS29 retromer complex component)
- VPS29L (VPS29 retromer complex component like)
- VPS35 (VPS35 retromer complex component)
- VPS54 (VPS54 subunit of GARP complex)

Shown not to apply (1):
- VPS50 (VPS50 subunit of EARP/GARPII complex): involved in, ISS

Further genes annotated to more specific terms (10):
- TRAPPC10 (trafficking protein particle complex 10)
- SGSM2 (small G protein signaling modulator 2)
- UHRF1BP1L (UHRF1 binding protein 1 like)
- TRAPPC2 (trafficking protein particle complex 2)
- RAB14 (RAB14, member RAS oncogene family)
- TBC1D14 (TBC1 domain family member 14)
- RUFY1 (RUN and FYVE domain containing 1)
- RBSN (rabenosyn, RAB effector)
- TRAPPC2L (trafficking protein particle complex 2 like)
- EHD3 (EH domain containing 3)

GO term: retrograde transport, endosome to Golgi
The directed movement of membrane-bounded vesicles from endosomes back to the trans-Golgi network where they are recycled for further rounds of transport.
Identifier: GO:0042147
Synonyms: retrograde (endosome to Golgi) transport
Parent terms: is a endosomal transport; is a cytosolic transport
Child terms with annotated genes: early endosome to Golgi transport (10); late endosome to Golgi transport (2); recycling endosome to Golgi transport (2)
